Transcription factor: SMARCE1 (SWI/SNF related BAF chromatin remodeling complex subunit E1)
Species: Homo sapiens
Database: TFLink, small- and large-scale evidence

Targets (3426):
BCL3, ZFP69B, ATN1, LRRC8A, OSGIN2, SCFD2, SIDT2, VANGL1, TAX1BP1, RPUSD3, FXYD2, PPP2R1B, EFCAB5, PLAUR, CCDC88C, EIF4A2, ADAP1, PCLAF, LHX6, NCOA7, NPAT, SSU72, TACC3, RPS6KA3, PREX1,
ITGB1, TRMT2A, HEBP2, SMYD2, WDR27, NRDC, UNKL, SACK1G, BROX, PRKDC, ORMDL1, RPL15, ECHDC2, TAF1, PDE4A, ALMS1, RCAN3, METAP1, RPL21, COX18, MROH8, NAGK, AGPAT5, GPR108, TMEM39A,
CLDND2, CRAT, EIF2B1, WDR64, FYRD1, TUBGCP5, RABEP2, ZNF207, P2RY14, SMKR1, EFL1, NR1D1, HSH2D, LRRC36, RXYLT1, SHARPIN, KMT2C, OSBPL2, HEXD, CREM, LRRC4B, TBX1, CBX5, ZCCHC14, MIER1,
AKT2, STX3, PTH2, HYI, CLVS1, DOP1B, RHOT1, SPOCD1, LCP1, DNAJA2, LPIN2, CREBRF, LRRC41, CIC, COMMD7, RCAN1, AHRR, GOLGA7B, MGAT4B, PARP6, DNAI1, MAX, ITGB5, PIP4P2, PTPRK,
STARD4, DNASE1, NAPEPLD, ANKRD26, C3orf86P, AKAP9, POLH, CDC73, MON2, PIGQ, COLEC11, ARTN, RNF19A, TBL1XR1, LRRC24, SYTL1, NID2, SCIN, EEF1A2, TGOLN2, DCAF11, RAD52, SLC22A31, H2AC4, HOMER1,
SMAGP, CTSH, CEP120, PDCD2, CAPN5, ATG101, NRP1, GAL3ST4, SLC27A1, UBE3B, ISG20, SH3YL1, CLDN7, ADD2, UBALD2, MPLKIP, AP1M1, TRAF5, DCAF7, HMGXB3, ANK3, RBBP7, APC, ABCB8, RASGRP1,
EDEM1, PPM1A, PHRF1, USP10, PAQR9, ANKRD52, ATP13A2, RAB22A, MTURN, IPO13, GJB3, BEST1, ZMIZ1, REDIC1, B3GNT8, MBOAT7, RNF135, MCM3AP, GRHL3, SLC38A2, ZBTB20, ARHGAP5, FNDC3A, IKBKE, MRPL39,
RAB39A, CTHRC1, FAXDC2, BATF2, GRM1, PDGFB, KCNK1, ADGRE5, SP1, PDS5B, P4HTM, VPS9D1, C8orf58, RUNX1T1, SGMS1, BDH1, ARHGAP45, DNAJC13, NKAPD1, BCL9, OXSR1, PDXDC1, CRACR2B, AIF1L, MEPCE,
BARHL1, TRIM46, PRXL2C, TNFRSF10B, ZSCAN5A, MAPRE2, HSPB3, SLC30A9, ATRAID, GMFB, ARCN1, PLEC, VWA7, CHRAC1, CFDP1, CXXC5, ALG1L1P, HSCB, ZNF490, PATZ1, TMEM59, TMEM214, IGF1, ARHGAP28, MESD,
LYL1, RIT1, HEATR5B, ADIPOR1, AFTPH, DGCR8, F2R, KANSL3, GTF3A, MYLK, IDH2, SYNCRIP, CHTF18, GPR148, IQCN, MAPK13, NSD3, CCT6A, NR4A1, NEDD8-MDP1, ADM, AMMECR1L, ATP8B1, GARNL3, EXOSC10,
UGCG, TSEN54, BOC, LETM2, SLC67A2, SLC39A10, KIFC2, AHNAK, MIX23, TRIP6, SLC16A3, RPS11, RPLP2, ACTR10, TMPRSS11F, CAMKK2, ZFAND6, INHA, PIERCE1, DGKZ, TRAJ7, ZC3H12A, CYP3A5, PTGR3, HBG2,
SGK2, TATDN3, TIPRL, LBX2, SYNPO2L, CPT2, EPCAM, PKP2, ZBTB17, NBN, APTX, GARRE1, MACO1, SCYL1, IGFLR1, LRIG2, GCSAML, LACTB, ZCCHC24, FNIP2, MLH1, CLOCK, DPP3, FBL, LRCH4,
RAC1, NPRL3, AGRN, PRKCE, PSIP1, RBBP8NL, KAT14, ADGRB3, PFKM, LSR, PPP1R13L, NDUFB5, DNAJC5B, MTFR1, TRIB1, DNAJB14, TINF2, WSB2, TKFC, RNF13, DAB1, SUMO2, NLRP2, DNAAF3, PAICS,
CSNK1G2, FOXK2, SLC25A25, ART5, ARHGEF18, ADGRF4, CASS4, PSCA, HERC1, MCF2L2, KCNT1, CNGA4, ALPL, ZIC2, SPACA6, SLC25A37, MICU3, TM7SF3, PLD1, PLCG2, MDM2, HSD17B14, CCDC183, INTS3, C15orf40,
STARD3, RYK, AGAP1, COP1, NUMBL, PPP3CB, PLEKHH3, IQUB, SKIC2, ANKRD22, RBM39, TEPSIN, SLC10A7, MSRB1, SUV39H2, HSPA5, SMARCC2, HSF1, BUB3, LAMB4, CASKIN2, H6PD, TPPP, USP15, SLC1A2,
CHMP1B, NAP1L4, DLG5, MTBP, ADGRV1, N4BP3, PCBP3, KLHL7, HERPUD1, ZFAND2B, CD276, KLF3, CCN1, SALL2, SNX10, TTC22, CNPPD1, ST7, HSP90AA1, DNAJA4, NRP2, POLR1B, HNMT, STK3, ASNS,
TSC22D1, ARL5C, CHST8, TCN2, TBXAS1, ETS2, NIPA2, SHROOM3, USP3, LYSMD4, SYNE2, ZNF638, ZDHHC5, ZNF12, HMOX2, COL9A2, CCDC159, SLC2A4RG, ATXN2, LARP4, PPP2R5D, ATP6V1B2, BPHL, TMEM131, DDR1,
TUBB4B, TMEM121, SUMO1, TECPR1, ORC4, PACSIN1, HSPA1A, GLI3, RFXANK, PTP4A1, TSC22D4, DPP7, TRBV20OR9-2, NSMF, CCDC18, SUV39H1, DCP1A, ZNF710, ZFPM2, MFN1, CAB39, RBFOX2, PHF2, VASP, AP3B2,
BZW2, WT1, SOWAHA, MYCBP2, ACVR1, TCF3, BOLA1, PPP2R2A, PHC1, RELA, FUT3, HACL1, SMAD7, ALYREF, FFAR2, MICAL2, PAM, DYNLT4, SYBU, ATG4D, FBXW7, SH3BP5L, CERS2, SLC22A23, FSTL3,
ASPH, SLC25A13, CYTH1, TMEM106A, DUSP28, MED12L, TMEM248, NEK11, MYO18B, CARNMT1, DIO1, SLCO1A2, C11orf65, TLCD4, NIPSNAP1, SIRAL2, YJU2B, CDHR1, KRT5, OBSL1, VWA8, SMPD3, PTPRH, TRPS1, BCL9L,
MCCC2, FASTKD1, UBAP1, PPP2CA, TXNRD1, HSPA8, CBX3, DNAAF5, FURIN, EVI2B, NPC1, DMTF1, STK40, SIN3B, ITM2A, FBXW5, KCNN4, KCNC3, RNF216, TNPO2, FPR1, TXNDC11, ANKRD36, VWC2L, NEK2,
SRRM3, KRTAP2-3, DCAF12, DBF4, LGALS1, DNMT1, PSMC3IP, ELF1, SYT8, JAG1, TRAF4, PAXX, C1QL1, GALNT11, CTSB, GMEB1, TRAJ23, TMEM123, MPHOSPH10, ADAMTSL5, RNF166, ATXN7L2, TCAP, NECTIN4, TM2D3,
RPL13A, LIMA1, R3HDM2, KLHL22, PIGC, NR2C2, CNIH2, FBXO27, BTG1, PMEL, OTUD4, CLCNKB, SMPD2, ABHD12, PTPN21, AQP8, SCAND1, GPN3, TAF9, MBTD1, TBL1X, MBTPS1, NEBL, OGFOD3, TDRKH,
FOXK1, PSD4, NUP133, LRPPRC, DNMT3A, SLX9, CACNB3, FHL3, USP22, ACAD10, P2RX4, SPTSSA, ST6GALNAC4, S100A5, FUZ, DIS3, RAB13, CAPN13, EDARADD, ANKMY1, CFAP184, TBX2, NR2F6, DGKE, INTS5,
CUL3, CABLES2, TFAP2A, ATF1, CBX4, LIN37, IRAK1BP1, HERC3, NEIL2, AGPAT4, ZBTB38, SCLY, CFL2, KRTCAP3, BNIP3, AMN1, PARD3, BACH1, RPS19, SFRP5, THEM6, NFKBIE, PDCD4, EPHB4, COMT,
SP100, PLEKHB1, DNAI4, CDK12, DOT1L, KANK2, TUBD1, SSH3, PFAS, SEC22A, CROCC, XPO1, STRN4, GLB1L2, GLG1, KLHL17, DRC8, RAB11FIP4, GNL3, ERVK3-1, KMT2A, MTDH, SLC7A11, GAL3ST1, SEMA3C,
BCAR1, CTNNAL1, FA2H, SBF2, MCCC1, PTPRN, CSMD1, BCOR, NAGLU, NR1D2, MSANTD3, GTF2A1, BTBD2, ZNF395, NFKBIA, VARS1, DBN1, COBL, PPDPF, EXOC7, CFAP54, TRAPPC14, DAXX, MAP2K3, ZDHHC17,
TP53I11, EHBP1, ADAMTS14, CUL4A, PDXK, TATDN2, DDI2, FGF13, GBE1, ZDHHC7, PI4KA, YWHAZ, GRSF1, NSRP1, NAGPA, SEC31A, GUK1, USP21, ABCB10, AK3, DNAJB2, APCDD1L, NAPRT, CCR7, ELAC2,
DNAH8, PPFIA1, GIGYF2, BECN1, KRABD3, CYP19A1, GLB1, RFX2, KRTCAP2, DCAF5, LGALSL, PKM, SLC8A2, PI16, NFKB1, DGKA, PRRC2B, AQP1, CNRIP1, MCRIP1, ZNF670-ZNF695, RPS8, NSMCE2, SUPT4H1, CALML4,
DOK3, ALKBH8, RPS6KA4, ITGAX, ST3GAL4, TNRC18, SLC25A6, ISL2, TMCC3, KREMEN1, MATK, GTF3C6, DIP2A, KCTD10, RTN4, MMADHC, CNN1, ACSF2, TMEM105, LUC7L2, SPIN1, GYPE, CDT1, CALU, BTBD19,
FUT5, NIBAN1, RPAP1, RPL22L1, SREK1IP1, FBRS, FKBP4, POR, FLT3, GPR137, GRAMD4, CEP85, CYBA, METTL5, CELSR1, STMP1, SREBF1, C1RL, AFG1L, RPL30, PKHD1L1, RRAD, CDC25C, NMT1, MYH9,
LFNG, GPD1L, FOXO3, NOTCH2NLA, LIMD2, ZNF316, TBC1D4, GRIA2, APBB2, FAM3C, BMP1, CSRNP1, C1orf21, BMP10, PEX7, PDGFRB, LRRC8E, DRAP1, LPIN3, IK, IFT80, CCDC15, MED25, C4orf33, STAU2,
RECQL4, TMTC4, GAA, MGAT5B, CRKL, LMNA, ENKUR, BLOC1S2, BORCS8, HIBADH, SGTB, DIXDC1, GPHRA, PRIM2, NMRAL1, NDUFS6, CPSF6, NOX5, SCAP, CRTC3, TMEM256, TGFB3, SPRING, TGFBR1, ACTB,
SPIRE2, NOG, CTCF, SYT12, SYNM, PROSER1, PGK1, H2AC18, CBX2, TNFRSF8, OPTN, KLF1, RGS20, AOPEP, TMEM91, CHPT1, SRSF9, ELOC, ZNF343, DICER1, RANGAP1, NT5C2, HSPB1, ITGA5, ARHGDIG,
ABCG1, ANKS1B, CEP170, WIPI2, ADTRP, MESP1, TRIM27, NELFE, MME, UPP2, GDF11, AQP5, TLE2, TUBA4A, M6PR, MEST, NRG4, USP28, KHDRBS1, CREB1, SNRPB, AKAP19, MARCHF10, RNF149, ERP27,
RNF225, PAK6, C8G, UBE4B, TCF12, NUP54, CD59, SEC24D, EBF4, ZNF623, DLX4, BCL6B, ELSPBP1, DNAJC18, MAP1LC3B2, IRX4, TNK2, ZEB2, GATAD2B, TPM4, SHPRH, EPM2AIP1, FBXO31, TANC1, KDM5A,
NCALD, FBXL3, IL6, TSLIG1, SGIP1, MACC1, TAF5, DNAI3, CTBP1, RIPOR3, TMEM256-PLSCR3, TTLL4, NAP1L5, SPRY3, GABPB2, GFI1B, RNF123, SPINK4, ARHGEF19, CNIH3, ARL2, ESRP2, CCDC3, AFG2B, IMPDH1,
LARP1, PTOV1, ANXA11, MRPL43, TRAF3IP2, RAET1L, ANKRD11, FMR1, TMEM158, SRXN1, TRIOBP, SUSD1, RPAP3, CD8A, POM121C, SLC51A, SIRT5, FCHO1, PIDD1, DNAJB9, MS4A6A, UBXN8, CRY2, DNAJC1, ZNF254,
COLGALT1, HMX3, TLR1, ARF4, SLC35F5, MLLT10, HPS1, RPL26L1, TNRC6B, ARL8A, HIKESHI, ZNF268, PLB1, CREBBP, SACK1A, DDX54, CRISP1, CRISPLD2, HRC, TMEM144, RITA1, WASHC2C, TMED3, ADRM1, MPIG6B,
POGK, TSKU, TCP11L2, MRM1, MLLT6, PRDX4, RO60, SP2, HDAC6, H2AZ1, BANP, DLL3, DCXR, DET1, TRBV30, LSM14B, LRRC14, PABPC4, TXNL4A, CCDC86, CAMP, FANK1, PRIM1, KPNB1, SAXO5,
GADD45GIP1, SHLD3, NME2, GPD2, AHSP, FCRLB, PPP2R3C, CFAP161, PLBD2, SLC12A7, VAV3, FHIP2B, ANXA5, LIMD1, CCL27, CASTOR3P, RUNX1, EML2, COPS7A, CENPU, EEF1E1-BLOC1S5, RHOC, UTS2B, VWA5A, DNAH7,
CCNDBP1, KBTBD2, SLC35E1, NDUFAF6, SLC16A1, CDK11B, PUSL1, CRYM, SLC7A2, STAU1, JAML, FOSL2, RPRD1B, PPIF, ACSL3, PSME3, CA13, RWDD4, AKT1, FERMT2, MARVELD1, TMEM94, MALT1, HARS2, JMJD8,
IKZF5, SLC35F2, GLOD5, PPIG, PRICKLE4, RHBDF1, TRGV3, RNPEPL1, TCEANC2, TBPL1, PEBP1, FGF22, WDPCP, APOBEC3D, RUFY1, RNPS1, RBBP8, ICA1, ANKFY1, WDR1, ATM, TMA7, MAP7D1, CHLSN, SESN1,
KCTD9, CREB3L1, LONRF1, CENPV, FRY, FOXP1, BABAM1, DTX4, ADIPOQ, RNF220, CMIP, PCYOX1L, PARP14, MTA1, NUDT8, DIS3L, KNTC1, MAPKAP1, STON1, PLPP3, NRTN, SETD1B, EGLN2, POLR2J3, NCBP2L,
S1PR5, RXFP4, DAAM1, ACVR1B, NDUFA12, HTR5A, NELFCD, DMC1, ANKRD40, ZNF619, DAG1, PAX9, TMEM201, HOXC13, GATA2, KAT2A, SLC2A10, DUSP15, JUP, GET4, SLC26A5, RNF224, MRPL1, UQCRB, DEGS1,
LCN15, POLN, MRPS7, FBXO33, WDR4, DAGLB, IFI16, ZNF700, ADAM15, UBTF, UBA2, PIGL, OSBP2, SCG2, SCCPDH, SOCS3, SLC9A1, NUP205, SORT1, TRIM45, KRT7, SMURF2, PRKD1, LPAR5, LIMS1,
EPN2, ZP1, UPK3BL1, CLCF1, CYB5R3, BRD7, GINM1, LAMA5, NUDT4, PAOX, AP3S2, SLC25A40, HOMEZ, IL17C, BAG6, MALL, SYPL2, ZFP36, MAK, UNC80, RNF34, POP7, SRRM5, CCNYL1, PNRC1,
CTXN1, IMPA1, ACTR3C, RNF183, HNRNPK, EIF4A1, PPP2R5B, PGPEP1, NT5DC3, GEMIN6, LRRC27, GNAS, LYNX1, YBEY, SGSM1, MAIP1, TFR2, TNFRSF19, HINT1, BAIAP2, LEKR1, ZNF440, FXYD3, OVOL1, QPCTL,
RECQL5, GAPVD1, TSC22D2, TIPARP, EIF2AK2, INPP5A, ZBED5, CTDSPL2, ANGPTL6, SIX5, TMPPE, PPP1R10, APOBEC3C, CCDC88B, CA11, INTS6, TNFAIP3, MCOLN1, PAXBP1, KCNK12, KCTD13, HMGB1, MZF1, ZNF621, DVL2,
TMEM268, PACC1, GPCPD1, PYM1, SLC12A8, MFAP1, H2BC11, EGLN3, TXNRD2, H2AC11, PRLR, AP4B1, AIG1, EGFL7, ECI1, PSMC6, PARVB, ADGRG6, CEBPA, KLF13, STIM2, TOMM40, IL10RB, CAMK1D, STX2,
RBM8A, CYB561, CFAP20DC, ERC1, PHLDB1, CENPP, SLU7, SEPTIN9, GRINA, PNCK, SDK2, ZDHHC1, NPAS1, IQCE, RBM5, RNF213, BFSP1, PPP1CA, OSBP, DPF1, CDK2, NECAP2, CSPP1, SLC39A6, RBCK1,
CAPNS1, C14orf119, LMF1, GRAMD1B, UBE3A, HSPA4, ZNF780A, SLC27A5, TMOD3, STAP2, CATSPER1, ALDH3B2, TRAP1, IL10, TM9SF4, SUGCT, ENO1, ELK4, CNGB1, PLSCR1, SPTA1, POGLUT1, CLPB, PSMB3, PER1,
SPECC1L, USP39, MAFG, FUT8, GTPBP3, STAG2, LMAN1L, UCKL1, SDE2, NUP85, IFT122, SLC25A28, AKAP1, ACBD5, SMIM12, LYPD3, CITED1, ATP2B4, SUZ12, SLC39A13, CHIC2, KDM2B, SOS2, RGCC, BOD1,
SIRT7, USP12, SLC25A33, PCDH1, CA12, NAB1, DNAJC16, CD53, GIN1, SMYD3, PNRC2, PLA2G6, SNRPA, IQGAP1, MTHFD2, PHF7, TMEM260, TVP23A, CDNF, RAB11FIP5, UBE2O, ANXA8L1, BRSK1, HEPACAM2, ELOVL1,
RNF212B, UROS, EPN3, EPAS1, STEAP1B, CLIC4, FAM234B, GPHRB, TBC1D14, PRR15L, MYO1D, NVL, TCTN1, KCNQ4, PAK4, PTK2, MTSS1, EML6, TMBIM1, PHF12, ADCY1, PRMT1, USP9X, IL23R, SOCS2,
C11orf96, TTC9B, SLC39A1, EEF1E1, STK11IP, MLXIP, FEV, WWTR1, SLC43A3, ENAH, SH3GL3, HSPH1, KIF21A, RAVER2, PMM2, LCOR, UMODL1, TUBA1C, FRMD6, TBL2, PCF11, CD80, TRAK1, SYNPO, PXMP2,
ITCH, PTTG1, NAALADL2, BRME1, EXOSC6, MAST2, LMO2, GDPD5, FBXO9, ITGB4, SLC25A3, RHCE, APH1A, HSPBP1, MORC4, EMP3, CALB1, ESRP1, ACER1, LIN9, NEDD9, C2orf78, BOLA3, BAZ2A, YIPF1,
CCNI, DIDO1, OAZ2, G3BP1, LNX1, TMEM210, TMEM79, NFE2L2, SNAPC1, HEMK1, TOMM40L, PEBP4, GFPT2, TM2D2, PARK7, SPTAN1, RGP1, KIF5A, TARS1, CRLF3, C2CD2L, TENT5B, MRPS28, UNC50, ROBO3,
KCNIP3, IL1R1, NBPF19, CNP, MFSD6, PLAC8, CNOT7, SPATS2, MAEL, CCNB2, PHF8, TPGS2, RANBP6, CLASP2, GMPR2, ZFTRAF1, TMEM150B, PPIP5K2, RHOBTB2, ART4, C1orf35, KIF13B, BRAF, NRL, METAP1D,
ATP8B3, LYRM9, CDK4, LGR4, CNOT4, NARS2, NUP43, CIZ1, TMEM134, MBD6, PCID2, FRYL, SCN1B, PIP5K1B, DAGLA, TFE3, CKLF, CCDC9, ABTB1, UROD, GGN, CDR2, MYOF, HLA-DMA, PYGM,
KATNBL1, CUEDC2, KCNG3, NRSN2, ETV1, GULP1, RPGRIP1, YWHAQ, POLE, UQCC1, CXXC4, DCHS1, AHI1, RYR1, KIAA0319, NUCB1, EIF5, YTHDC1, RHOF, KRTAP3-1, INTS15, LMNB2, TNIP2, RAD9A, ERMARD,
MPHOSPH9, SIGLECL1, KIAA0513, FRMD4B, ICAM3, EXOC3L1, DZIP1L, LGR5, ACSS2, SLC38A8, CLDN4, HES6, FAM110A, DNAJC17, SSRP1, SHBG, SPRED2, EPHA2, ST3GAL1, PIK3AP1, TCEA2, LIFR, RTN2, SYMPK, MRPL34,
SERPINB1, MRPS2, PUDP, ATP6V0A4, UBE2L6, FZD9, PLEKHA4, USP20, TWF2, PARL, MED28, CDK5RAP1, FKSG49, RAB6A, MAP3K8, IRGQ, CARM1, MRTFA, UBE2E1, ERBB3, CP, TSC22D3, PRAME, UBXN6, SLC66A3,
SOX8, SH3BP5, ACCS, ZMYND8, TRAPPC9, SEPTIN12, CKLF-CMTM1, NAIF1, ANGPT1, LAP3, CIRBP, YIF1A, LAMTOR4, TBC1D9B, NUDT3, HECTD1, ZKSCAN1, SHISA5, NENF, RBM47, RC3H1, STAT5B, SF3A3, RAD51B, SF3B4,
RPL7L1, ALOXE3, TRPV2, TSHR, RASSF3, EGF, AKNA, DNAJC30, MBNL1, AHCTF1, NOS3, RCN2, KRT16, EXOC4, IFT38, ABCG8, RMC1, SEC14L1, UBE2D2, CALM1, MRM3, UNC13B, PRSS22, MAP1A, MATN3,
TRMT13, DDX39B, LSM14A, HOXC5, TNS1, IDH3A, RNF43, TTC6, ATXN1L, VRK3, YBX3, GEM, BRWD1, CDADC1, IGF1R, MAG, B3GALT5, SLAIN2, GHRL, ISY1, PCSK7, BANK1, TAPT1, CELA2B, ABHD2,
POLR2D, PLAAT5, BICDL1, ARID5B, PTPN12, MATR3, SCMH1, NPTN, MAFA, SNAPC2, ZNF70, PIK3C2G, PPP5C, AFF1, HEPH, PPP1R27, NR2C1, COPG2, PLEKHA5, GALNT7, PAX6, ADRA1A, BBLN, ERAP1, PPP1R12B,
S100A2, BRD8, GTF2H3, FCHSD2, CRB1, PPP1R1B, DYNC2I2, MET, DMAC2L, HHEX, RABGGTB, MS4A3, SNX4, MIDN, DYNLT2, SYDE2, KIAA0232, FBXO17, SELENOI, IGF2BP3, SRP9, ST3GAL5, SLC27A3, THAP2, LAMB1,
EIF6, CCDC171, PPRC1, ADAMTS13, CYP11A1, PBRM1, ARHGAP6, WDR90, RALGPS1, ARLN, SNX27, MACROD1, FOXD3, HSPB2, SLC6A6, BUD31, ALDH3B1, SEC22B, QNG1, PIANP, TMEM161B, ZC3H4, ZNF674, USP6NL, IL15RA,
ARAP3, CSF3R, EPS8, TMEM145, FN1, YDJC, GATD1, QSER1, TRAPPC3, TMEM234, NT5C, SYP, AQP3, ASXL2, PPIL6, ASCC1, CARD8, CA1, XPO6, SGMS2, FAM174B, SPATC1L, API5, KCTD3, DGAT2,
HDDC2, TRIM47, DNM1, MAP3K6, MTRFR, SDS, NPEPL1, ZFX, PPM1F, SBNO1, PHF11, MAPK8IP2, PFKFB3, ADGRL1, ZDHHC2, GRIN1, PLEKHM1, TRAPPC2B, SENP8, PPM1N, H4C1, SORBS1, GORASP2, CCDC192, DNAH3,
ZNF576, GREB1, KCNC1, CPNE8, OVOL2, ATAD2B, CTDSP1, HID1, OPRL1, GALNT10, KAZALD1, DLST, POLR1G, LRP5, CBFA2T2, YIF1B, NEK6, SAMD4A, DNASE1L1, SLC41A2, C8orf88, PPP1R1C, GTF2I, CS, RESF1,
TJP2, SETDB1, SRCAP, SERTAD4, SLC35D1, SVOP, LAMP1, GNL1, HMGCR, GCK, CALM3, ESCO2, MAGEB1, EXOSC3, LARS1, GPNMB, SPAG17, CDH1, HNRNPA1, PPIB, NCAM2, PRKCI, PRKD2, RASL11A, SLC25A42,
GNAL, LPCAT4, ATP6V0B, CAPZA2, THSD4, PFN1, UBAC2, REPIN1, MSRB2, DONSON, JAGN1, TMEM219, SECISBP2L, SARAF, CFB, AREL1, HRH3, MGST1, KCTD2, NXT1, DAZAP1, RNF217, ZNF444, CCNG2, NMI,
NDUFB2, POLR3B, PBX2, SLC16A6, CWC25, ZFYVE21, PIGS, AVL9, EEF1A1, NXN, RBKS, DNMBP, NUP155, SLC25A23, SLCO3A1, TMEM64, AMZ2, DDX52, GPR3, H2BC15, TMCC2, BMF, ARRDC2, VDAC1, HAPSTR1,
MYH11, ATP6V0A1, PRR3, CHRNA6, PLCB1, ZNF414, ZFAND3, DHX30, SLC12A6, POLD3, APRT, CD226, RFWD3, KYAT1, RNF215, TCHP, SQSTM1, KRT13, ZCWPW1, LTBP3, DLL1, FOXJ3, SUMO3, ARL14EPL, ROR2,
PRIMA1, ANKRD53, APPL2, RIMBP3, RNPEP, CRYAB, ENTPD6, CDS2, ARHGEF17, TLE5, TMEM150A, COLGALT2, FAM117B, BNIPL, SCAF8, SS18L1, SAFB2, ESYT2, TMEM100, MRPS21, MYB, DGLUCY, SNAI1, TPM1, GPR146,
ANXA2, LYRM7, CSNK1G1, NOL8, DKK1, NUP160, CLDN12, SEMA7A, PGAP3, ZKSCAN4, NDUFA2, DYNC1LI1, CXXC1, UTP18, NMRK1, ZNF221, SDK1, UBASH3A, CEP152, XPC, PUM2, OGFRL1, TUBA1A, SORBS3, WASHC5,
FAM193B, EFHD1, ANKRD37, SEMA6A, CASP8, IQANK1, TUBAL3, ADGRF2P, TMEM170A, RNFT2, NBPF15, ACP5, SLC11A2, TMEM37, POLG, ZSCAN31, ZNF687, RSBN1, SLC18B1, TRIM65, ATG5, DDX51, KLHDC10, KRT18, INPP4B,
PRDM10, ZNF445, SLC25A10, MECOM, CYP20A1, SMAD6, TK2, ARAP2, TMEM44, IL2RB, ACTR3, SCRT1, RGS3, ZNF670, CD2BP2, VAT1, PADI4, PRUNE1, SPG11, U2SURP, GSTP1, MID1IP1, DENND6B, PATL1, MDH2,
SPATA1, ANGPTL4, RGS12, KLC1, WRAP53, PDS5A, SLC26A4, KCNH6, HEMGN, ADAM29, KCNS2, MITF, IST1, MAN2A2, BAP1, CRISP3, FKSG59, ANKRD13A, OMA1, CFAP107, VPS72, ACIN1, SEZ6L2, LDLRAP1, OSBPL10,
HEY1, ARID1B, MFGE8, SCFD1, ATP6V0A2, CFP, CLIP1, NCF4, UBC, CIB1, IL17D, ZBTB21, TRIP4, MIDEAS, ANXA6, BLTP2, RNF121, LGI4, MED13, DUSP3, IGSF9, ODAD1, RPS6KB2, PURG, BHLHA15,
IPO11, TMX4, ADAM9, TRMT10B, ABCB9, MINDY1, IREB2, VEPH1, SLC22A11, SLCO2B1, BRD10, NGEF, TPP1, SLC40A1, ECSIT, CARMIL3, DSTN, NFE2L1, HRH1, WDFY1, FIBCD1, PLXNB2, WAC, S100A11, BRF1,
CDON, PCBP4, HEATR1, CLU, ANKRD42, PRKAG1, INPP5D, RGS19, PALD1, DDX24, GRHL1, USF1, SNX8, FKBP7, BCR, MATCAP2, SYTL3, SPMIP4, GSN, CA14, CENPL, TNFAIP2, NOM1, SPG21, ESR2,
MRPS18C, GABARAPL1, SEPTIN8, EXTL3, TRIM23, CAMSAP2, CHCHD2, CSTF2T, TMEM116, ERCC1, RAB12, MAGOHB, FOXO6, NBPF11, STX16-NPEPL1, USP2, TLR6, PHYHIP, ZNF641, ENC1, ELP2, GPHA2, PSMD8, SDSL, CTTNBP2,
CDS1, ZNF652, AGAP3, DCAF16, ACTR1B, ARIH2, SRGAP2, STAT6, C1orf226, YJU2, MAML1, ISG15, RPS24, RAB40C, CIPC, LOC645967, KBTBD3, PTMS, TMEM138, SEZ6, PKN1, FAM53C, CHST10, MAPK6, SUN1,
GSG1L, SYT5, TMEM126A, TMPO, CLPTM1, LRP10, TCIRG1, CLCN7, PPARD, STK36, MTMR4, C3AR1, MYL12B, HADHA, GRAP2, HIPK2, OBSCN-AS1, S100A16, EML3, CLN8, IL1RN, GMPR, FOXO4, NT5C3A, SHTN1,
KCTD19, POMZP3, ECH1, ACAP3, SNAP29, GDAP2, CES3, VAPA, PARN, GPR160, LARGE2, CHSY1, AIRIM, NR2F2, TRAPPC2, KLF6, OTX1, ROGDI, CDKL3, IQGAP2, AP1G1, RUMY2, SH2D5, NECAB2, OAZ1,
CDYL, FBXL18, SLBP, AKAP8L, FGFRL1, HIP1R, SPRED3, HSPB9, NOP53, CRTAP, NDUFB6, LAD1, LIMCH1, TCF25, STARD5, MARCHF9, TMEM54, MED15, MFN2, CAPN7, REEP5, ASB8, MAN2A1, CAST, ZNF410,
SRI, SNX29, MPDU1, PIGF, ARHGAP25, IRF9, PRH1, FAM219B, TRAPPC1, PLIN3, ARFIP1, C11orf68, EPC2, TTBK2, AKAP10, CCDC83, CLP1, ALDH1A2, CAMTA2, NUCB2, EXD3, RGL2, MRPL17, SLC25A24, ATRX,
SDHA, ISLR2, SFXN2, ICMT, NLK, FAM168B, SMARCD2, XPO4, ARHGAP27, RBM27, EPB42, RACK1, CIAO2B, ADSS1, DBNL, TGM1, ZNF696, AJUBA, MRGBP, GCDH, CHEK1, CREB3, GPSM3, PLA2G4B, ENO3,
SLC29A4, CDC42EP4, BPTF, DCTN2, ACAD11, SLC26A8, MAFB, DEPDC5, YKT6, RAB28, APOBEC3B, H2BC21, PIP5KL1, XXYLT1, NFAT5, PPFIBP2, LAMB3, CDKN2C, SUCO, KRT80, USB1, PRKAG2, TSACC, GPR6, CHD2,
P2RX6, SOCS5, MXRA7, CGN, ADCY7, AKIRIN1, ZNF544, RARB, UFSP1, CEACAM19, POLR2J, RBM19, DELE1, TIPE1, SETD5, CTSF, KCNK5, VPS37B, SLC25A20, PPP5D1P, DCST2, TOB1, MAPK10, B3GNT3, PUS1,
CD33, SPRY2, NMB, DPP9, SAE1, SYCP2L, COIL, TGFBI, NOC4L, RIMS3, MARCHF2, PRMT3, RRP15, C2CD3, MAST1, AKR1C1, CNOT12, RAB5IF, MRPL36, ZBTB46, FAM47E, HOXB2, KIF20A, GGA3, RRM1,
PDLIM4, THRAP3, GTF2F1, ILKAP, PIP5K1C, KDM1B, TP53RK, YWHAH, DNAJC3, SDHAF4, RPL6, MTMR2, RHPN2, FDXR, CLTC, CASP9, UTRN, RAI14, RNF38, SOX10, UBA5, TMEM33, TOMM20, CENATAC, PTPN7,
CDKL1, SMC4, B3GALNT2, NKAIN1, LEMD2, BTN2A2, VAMP2, C1orf53, GP6, RAB30, IL1B, PPP2CB, SLC45A4, NXPH3, PROM2, RFESD, EIF1, TREML2, PTPRF, UBE3C, UGT2B15, PTPA, CCIN, LRRFIP1, ADAM10,
YWHAB, APC2, CELA2A, MSL2, KIDINS220, PLK5, WWC1, OSBPL7, TAS2R14, SH2B2, ZNF275, GALNT9, GYPA, EPB41, TFCP2, PARP10, CEP97, SPINT2, ST6GAL1, UBXN4, BEST3, DCBLD2, PBX1, EVA1B, ACTG1,
CPSF1, SART1, S100Z, ITPR1, MOV10, STUB1, MCFD2, CCT4, UBE2M, TRIM67, ZNF768, PIGP, COL6A5, BNIP3L, HECTD2, TMPRSS12, SLC12A4, KBTBD6, TJP1, MEGF11, MRNIP, PHLPP1, PCGF3, RFX1, PDK2,
USP36, ADI1, RPN2, RPS6KA1, CHCT1, VPS51, RBL2, ACP1, KMT5A, HSPA1L, CDH24, SULT2B1, VMP1, CDK5RAP2, KLK10, IL6ST, CARD14, AP1S2, ADARB1, PITPNC1, DNPEP, PAQR4, SRPK1, GM2A, PRSS27,
BRIP1, ZNF394, MYO9A, MAP1LC3B, ABCG5, FHDC1, RABAC1, RASAL2, AXL, GOPC, PPA1, DCTD, PLXND1, CHRNA5, FADS1, HS2ST1, ZNF852, CACNA2D4, YPEL4, SRCIN1, PCCB, MADCAM1, IQSEC1, PPP1R42, BCAP29,
TWNK, FOXN3, MYG1, FKBP2, ZNF774, ZNF441, CD207, FOXA1, NEDD8, EYS, PCGF5, MAP3K5, KLHL21, ARRDC1, PRNP, COQ8A, HMBS, CCNB1IP1, ASS1, MIOS, YY1, UBE2I, ZC2HC1C, MPZL1, WIPF1,
BCAS2, LRRC37A3, UBE2Q2P16, NOXA1, CBX7, NFKBIZ, TMEM14B, NBPF3, SYNC, CPEB1, ANAPC16, C1QBP, CDK9, TSPAN9, P3H3, ERVW-1, EPM2A, NR6A1, SEH1L, INTS11, CTNNA1, NMT2, CUL7, SCG3, CHRDL2,
SMG6, PRORP, MAGED2, SEPTIN5, IL18RAP, UCP2, MXI1, FHL2, CORO1A, NOX1, CRYBG2, SEMA3B, MYO18A, PPP2R5C, CLDN6, MBD5, PSMD3, ZFP62, ZNF451, MILR1, PRKAR1A, ZNF438, NYAP1, MARK3, RHOBTB3,
KCTD14, VSIG10, ERMAP, RARA, MINDY3, CCDC12, PDE8A, SSC5D, GDF6, PTGFRN, GOSR1, POU2F3, RFC5, MBD3, TM4SF19, GPATCH2L, SYTL5, NPPB, ACP3, FILIP1L, STON2, ZNF775, SMAP2, ECD, GPR85,
P4HA2, SP7, DLG1, IFT70B, KAZN, RAMP2, KPNA7, TAFA2, SH3RF2, STX19, PRKCH, FKBP9, SIAH2, BTBD1, IL10RA, TLK2, ADAMTS3, SANBR, CFAP298, FGD2, KCTD7, RRBP1, TTLL11, TTK, USP32,
TRIM9, LIPT2, CORO7-PAM16, ARVCF, GSTO1, PRELID1, KCTD20, TUBA1B, CHD3, TIGD4, GRHL2, AP4E1, MAP3K11, LRRC20, ATG16L2, EIF4A3, TRMT44, MCM4, MECP2, MSI2, NNMT, ZNF611, AASDHPPT, STAT1, PDSS1,
GABARAPL2, OR5M1, SDHAF2, EXOSC9, SMG8, ERO1A, LRG1, IMMP2L, NCK2, MAN1A1, IKZF4, ZNF846, ZNF608, EOGT, RXRA, VPS45, MPND, ATG13, KIRREL2, EIF3E, IL18R1, NEDD4L, PIPOX, ACOX2, GBA1,
CRLF1, H3-3A, ZNF292, RPL27A, NOP16, PTPRJ, CLEC2D, TTC7B, GDE1, CCL24, PRKCA, SLC60A1, GKAP1, SCNN1A, VAC14, FAM220A, MUCL1, TMCC1, QTMAN, EXOC2, GOLGA3, PXN, ALDH1A3, AMER3, KCNJ13,
ARL2-SNX15, TPMT, ZNF282, BAHCC1, CHMP3, RPL8, CFLAR, EEPD1, ZNF202, BABAM2, ZNF217, DENND3, RASAL1, OGA, CORO1C, IFT56, BSG, BICD1, LARS2, ARHGAP11B, SMTN, CYP46A1, ASPSCR1, FLVCR2, LRRFIP2,
ECE1, VEZF1, ARL5A, RPP21, SIRT2, PRDX6, NCKAP5L, CD2AP, CENPF, ATP6V0C, ZNF514, BCAR3, KRT15, ZNF358, CRACDL, AIDA, CTTN, FBLL1, TEDC1, PDP2, L3MBTL1, STRN3, SVIP, CPQ, XYLB,
KIAA1958, C17orf58, ATIC, MARCHF4, DBNDD1, TTI2, CES2, RAB35, SPMIP8, NUP58, CDK2AP1, SLC2A9, CD82, APBA2, TRPM4, SEC61A2, UBE2Q2, DUSP10, UBE2B, SHC2, FNDC11, NIBAN3, DTNA, GAREM1, MTSS2,
ZSCAN20, CEACAM7, THADA, SYNGAP1, CLNK, KCNH2, CRYZL1, OSBPL8, RGS9, CLDN18, CUEDC1, PPP1R15A, DOCK2, FBXL14, BAD, PALS1, OR4K17, CPXM1, FAM216A, SLC1A5, SFI1, TTC39A, YTHDF1, C11orf52, SOAT1,
GDF2, WDR91, ABCC3, CHCHD3, MEF2C, SHISA9, FANCD2OS, MT2A, ZNF428, HYOU1, BAP18, TEAD2, DHCR24, ALG1, TMSB4X, PISD, TNPO1, DARS1, RCN1, TNKS2, ADGRF3, WDR62, AFMID, CIB2, EML5,
IL2RG, GAMT, SPAG6, FBXO38, TMUB1, GAL, WNK4, ZNRF1, AP4S1, EXOC6, PACS2, ABHD17C, ECT2, RAB1A, RWDD2B, VILL, PTPN22, CCDC125, GUSB, SLC39A3, TBC1D22A, CLK4, FAT1, NNT, DTNB,
PRKAB1, TMEM190, SEPTIN2, LTBP1, MTRF1L, RHBDD1, ATG9B, TP53BP1, ANKRD13C, ASPHD1, ZNF276, TRIO, KANSL1, RHOB, GNAI2, TMEM63B, RETREG1, RBM14, NEMP2, WDR37, GPAT3, RCOR3, YAF2, SLC9A2, KLHDC9,
C17orf67, GNB2, FAH, SAMSN1, S100A10, TBCB, GPR35, ARHGEF1, CAT, C3, ARHGAP32, ALAD, AHCYL2, BOP1, PPP1R14B, CACNA1A, CNOT6, HECTD4, GATAD2A, ERBB2, HOMER3, NDEL1, ACSM1, GEMIN8, DNAAF11,
LRP6, BRPF1, GNPNAT1, PPM1H, RFX5, DDX10, IDH1, PLAU, PRR4, ITGAV, PPP3R1, C6orf62, CPM, MAFK, IFRD1, C18orf21, PJA2, ALAS1, OSBPL11, TCP11, NOSIP, FLAD1, COG2, ABHD4, KIFC3,
DPEP1, PRPF18, UBL4A, HTD2, PLOD2, ACTMAP, KIF21B, MACF1, JOSD1, SLC7A6, TMUB2, FAF1, CLMP, CPED1, MCM3, FKRP, USP48, ISCU, NBPF12, RNF32, TLN1, PIGU, RUSC1, TMPRSS11E, MGRN1,
CYRIB, SMARCA2, RABGGTA, CERS6, LLGL2, ROCK1, ZPR1, ASCC2, ZNF692, PLK1, LSM5, FANCA, MEIS2, ZBTB22, UBR5, NHEJ1, KLF16, TRIP10, LRRC8B, TBCD, ABCF3, CECR2, FRS3, SPI1, C1orf198,
COPS5, NIPBL, PLA2G4C, SLC35H1, PHF19, LRFN3, CTNNA2, CCND1, ANXA3, DNAH11, RBPJ, DNAJB13, BLCAP, ZNF165, USP54, LATS1, TTLL9, PDE4C, FZD4, TCEANC, WDR6, CTNNB1, NFE2, VPS35L, UBE2D3,
RAD51AP1, PRRC1, PACS1, IKBKB, JSRP1, ZNF701, RPN1, CWC27, FXYD5, COTL1, YBX1, RAD23A, EHD1, NADK, AKAP13, ROM1, GDF15, METRNL, ORAI1, KIAA1217, SCARB1, PLVAP, SLC50A1, CSDE1, FOXRED2,
DYNLL1, CPNE2, HK1, THOC1, PRRT1B, ADRA1D, ACSL6, PTPRN2, ABCC5, KCNJ11, TMBIM6, VIM, MFAP3L, ARFGEF2, PSMA7, F3, CNTROB, UBR3, DGKD, DHRSX, BRD2, SLC35D4, ELP6, CYP4F3, SLC30A6,
CELF1, LSP1, NXPH1, TMPRSS13, POFUT1, PRXL2B, CSNK2A2, P2RX7, GPATCH8, NAPA, TYMS, ROCK2, SPPL2A, ADCY9, RNF44, PRR5, GADD45B, GYPB, PPP2R1A, PROX1, OTUD3, SLC9A6, BMPR1A, DNHD1, C3orf80,
KDM2A, PSTK, RRAS2, YPEL3, FARP2, ARRDC3, PCIF1, SCN9A, MIEN1, NARS1, APOO, RERE, SUPV3L1, RAD17, KLHDC8A, PRRC2A, MRPL46, IL5RA, E2F3, ELP3, SMIM35, LRRC8C, PKMYT1, TET2, EFNA1,
KRT8, CORO7, IFT140, IL17RC, DNAJB8, RIPK2, CPSF7, SRSF11, UNC13D, TONSL, NDUFS8, PERP, PRKCD, SEPHS2, ARHGEF2, GABBR1, BICDL2, KCNQ2, SLC22A5, DOCK7, EIF4ENIF1, ALKBH7, TFB1M, GALNTL5, CD3D,
PTBP3, SNX12, ZNF76, VPS8, NME1, RHPN1, SGK1, ZC3H7A, ZNF860, ATP8B2, PIH1D2, SRC, BRD3OS, SMARCD3, HYPK, EEF1D, TPRA1, NKPD1, FERRY3, RETREG2, UBE2E3, PLEKHB2, HSPA1B, SLC44A2, HDHD2,
YAP1, SLC25A45, UTP4, NEU1, THAP3, GSE1, NUDT4B, RTL6, A2ML1, SNRNP70, NLGN2, UBE2V1, SLC4A9, NUDT14, NFIX, TBC1D8, RASGEF1C, CACUL1, DHRS9, MAPK1, CEPT1, SFRP1, TMTC2, FAM110B, PIWIL2,
CLDND1, MRPL51, ATP2A2, ATP7B, RBBP5, PSMG3, TNXB, CHERP, MDGA1, KHDRBS3, PIH1D1, RAD23B, KCNB1, MSL3, TAGLN2, NDUFAB1, SAMTOR, ZSWIM7, DISC1, C20orf96, SPAG9, DKKL1, LYZ, GCN1, HIVEP3,
CCDC70, THEM4, PRDX2, SLC26A11, MARK4, SREBF2, STX5, TMEM87B, HSD17B6, TRIM16L, CPEB4, TKT, PPFIA3, TMC8, MCM7, NFKB2, CYP4B1, SEC31B, IPO8, TAF6L, SPTBN5, RALY, METTL9, PKP3, DGAT1,
PEX6, TRAPPC6B, CCS, CCDC6, SEC24A, BZW1, REX1BD, GRAMD2B, SH2B3, PNP, PROS1, BIN1, PRRG2, CAPN8, CABIN1, CDK19, CDC40, MAP3K7, ZNF680, DHRS12, MYO1B, STARD10, TMSB10, ARHGEF12, TAL1,
TLK1, LRMDA, TMEM233, ADAM11, ABCA10, C18orf32, PLAT, SACK1B, IKBKG, DDX5, CLCN3, BAALC, LIN7B, IRF2BP2, KCMF1, EXOSC4, MTCH2, HJURP, TNFSF9, CELF6, PTPN4, SAPCD2, HFM1, TPD52L1, HELQ,
OSTF1, C1QTNF6, ITGA3, GEMIN4, CIT, MMRN2, HPS4, TMEM184B, HELZ, SERPINF1, TSSK3, RNF2, STIL, WNT10A, AK4, CLEC16A, IFI27L1, GPBP1, LMAN2, TNFRSF12A, EZR, DCHS2, FAM13A, CALM2, KRTAP2-4,
ECPAS, CFAP410, BPNT1, KEAP1, IGF2BP1, MST1, RBBP4, TMPRSS4, SYT7, STX16, TMC5, AKNAD1, DHDDS, SOCS6, RGS14, SP8, DOK4, EYA3, SH3KBP1, LTBR, SLC25A43, SLC14A1, HOXD3, MICALL1, CEP57L1,
PLSCR2, KIAA1328, NHSL1, RBM26, TBK1, DDX6, FAM120B, EPOR, TLCD4-RWDD3, FGF5, HDAC7, ACRBP, TSR1, PCSK6, NFIC, ADGRG1, TGIF2, PRR13, WASHC4, RNF10, MFSD11, KLK6, GLCCI1, PNPLA1, ENPP3,
MFSD1, TCEA1, HOMER2, NPL, CCDC87, FAM178B, PKD1L2, OCIAD1, TSPO, DYRK1A, NIPAL2, UQCRH, ITIH4, RANBP1, CDCA4, ESYT3, ARID3A, SPMAP2L, TMEM9, LY6K, GPR158, SLK, NUFIP2, TAB1, PPOX,
RASL10B, ABHD16A, ATL2, IRF2, CWC22, CASD1, MMP19, RANBP2, FAM78A, SNX25, PSRC1, PTCH1, MGST3, GFOD1, RNF207, KRT10-AS1, NLRP6, CFAP251, CFAP45, KLHDC8B, DNM2, NRXN2, SLC48A1, AATF, TESMIN,
ASH2L, PARP15, NFIA, SERINC4, SLC29A3, GPR107, SEC13, RIN3, ISG20L2, UGP2, ACE2, ANPEP, DNAJB5, ARL14, DENND4A, HKDC1, XPO7, MPPE1, MCC, HDGFL3, KXD1, FUCA1, CHD4, ISX, LRBA,
SLC6A8
